Set: conjugating
Organism: Homo sapiens
Source: Harmonizome dataset GeneRIF Biological Term Annotations
Set type: biological term
Association: gene-biological term associations from literature-supported statements describing functions of genes
Measurement: association by literature curation

Genes (18):
- PIAS3 (protein inhibitor of activated STAT 3)
- MDM4 (MDM4 regulator of p53)
- UGT1A (UDP glucuronosyltransferase family 1 member A complex locus)
- CTNNB1 (catenin beta 1)
- CSNK2A2 (casein kinase 2 alpha 2)
- NEDD8 (NEDD8 ubiquitin like modifier)
- ISG15 (ISG15 ubiquitin like modifier)
- UBE2C (ubiquitin conjugating enzyme E2 C)
- GPR174 (G protein-coupled receptor 174)
- UBE2R2 (ubiquitin conjugating enzyme E2 R2)
- UBE2I (ubiquitin conjugating enzyme E2 I)
- MDM2 (MDM2 proto-oncogene)
- SUMO1 (small ubiquitin like modifier 1)
- CSNK2A1 (casein kinase 2 alpha 1)
- CSNK2B (casein kinase 2 beta)
- BTRC (beta-transducin repeat containing E3 ubiquitin protein ligase)
- UGT1A1 (UDP glucuronosyltransferase family 1 member A1)
- SLC23A1 (solute carrier family 23 member 1)
